Relations of Homo sapiens PLAC8 in curated interaction databases, through Pathway Commons

PLAC8 interacts with ACTMAP (BioGRID) [PMID 32296183]; BAG4 (BioGRID) [PMID 32296183]; COPS5 (IntAct/BioGRID) [PMID 18230642, 18624398]; CYSRT1 (BioGRID) [PMID 32296183]; ELAVL1 (BioGRID) [PMID 19322201]; FCHO1 (BioGRID) [PMID 32296183]; KRTAP12-2 (BioGRID) [PMID 32296183]; KRTAP19-1 (BioGRID) [PMID 32296183]; KRTAP19-6 (BioGRID) [PMID 32296183]; LCE1A (BioGRID) [PMID 32296183]; LCE1C (BioGRID) [PMID 32296183]; LCE2B (BioGRID) [PMID 32296183]; LCE5A (BioGRID) [PMID 32296183]; MEOX2 (BioGRID) [PMID 32296183]; PLAGL2 (BioGRID) [PMID 32296183]; PPP3CA (BioGRID) [PMID 32296183]; RBPMS (BioGRID) [PMID 25416956, 27107012]; RHOXF2 (BioGRID) [PMID 32296183]; SPMIP9 (BioGRID) [PMID 32296183]; TRAF1 (BioGRID) [PMID 27107012, 32296183]; TRIP13 (BioGRID/HPRD) [PMID 16189514]; UBAP2 (BioGRID) [PMID 32296183]; USP54 (BioGRID) [PMID 32296183]; VAMP5 (BioGRID) [PMID 27107012]; WWOX (BioGRID) [PMID 32296183].